# phosphatidylcholine floppase activity

Organism: Bos taurus
Source: Gene Ontology annotations
Aspect: molecular function
Evidence codes: IBA biological aspect of ancestor; IEA electronic annotation

Catalysis of the movement of phosphatidylcholine from the cytosolic to the exoplasmic leaflet of a membrane, using energy from the hydrolysis of ATP.

Genes annotated directly (2):
- ABCB1 (ATP-dependent translocase ABCB1): enables, IBA
- ABCB4 (ATP binding cassette subfamily B member 4): enables, IBA; IEA

Genes annotated directly: enables, IEA (4):
ABCA1, ABCA7, ABCG1, ATP8B1

Identifier: GO:0090554
Synonyms: phosphatidylcholine floppase activity (cytosolic to exoplasmic leaflet)
Parent terms: is a phosphatidylcholine intramembrane carrier activity; is a floppase activity
